Transcription factor: CEBPA (CCAAT enhancer binding protein alpha) (part 5 of 8)
Species: Homo sapiens
Database: UniBind robust binding sites
Method: ChIP-seq peaks with a well-placed motif match, within 1000 bases of a transcription start site; from most of the collection's experiments

Genes with a site, most supported first, continued:
LINC01811, ENSG00000230067, ITGA9-AS1, SNORA6, ZNF620, CTNNB1, CCDC13-AS1, ZNF662, ZNF501, CCR1, SETD2, SNORD13P3, SCAP, MIR4443, WDR6, NICN1, RBM6, ENSG00000207922, RASSF1-AS1, PPP2R5CP, GLT8D1, PRKCD, ARHGEF3, AC097358.2, C3orf49,
ENSG00000241101, ARL6IP5, LOC105377155, AC134508.1, SHQ1, GXYLT2, AC017015.2, CGGBP1, DCBLD2, AC091212.1, TMEM30CP, HHLA2, ENSG00000239280, GAP43, TIMMDC1, ENSG00000272662, ENSG00000240471, RABL3, GTF2E1, HCLS1, ENSG00000242531, WDR5B-DT, KPNA1, LOC107984000, HSPBAP1,
ENO1P3, ZNF148, ENSG00000289324, OSBPL11, ENSG00000239405, AC108673.3, ENSG00000248916, FAM86HP, ENSG00000201827, C3orf36, SLCO2A1, ARMC8, MRPS22, ZBTB38, PAQR9-AS1, ENSG00000241627, HLTF, HLTF-AS1, ENSG00000239351, SERP1, ENSG00000244668, P2RY14, LOC102724289, TRIM59, TRIM59-IFT80,
LRRIQ4, ENSG00000279862, NAALADL2, ZMAT3, PEX5L, AC092953.2, SNHG33, KLHL6, EIF2B5, ENSG00000272721, THPO, ENSG00000289500, ST6GAL1, AC068295.1, AC022498.1, LPP, ENSG00000224563, ATP13A3, XXYLT1, ENSG00000289219, PIGX, CEP19, ENSG00000286870, MIR571, PIGG,
ENSG00000273179, AC097382.3, USP17L24, ENSG00000281501, PGCKA1, TBC1D1, TMEM156, KLB, RNA5SP160, ENSG00000277096, GABRA4, ENSG00000242262, ENSG00000272969, HOPX, AC069307.1, POLR2B, LINC02496, CENPC, FTLP10, YTHDC1, LOC100422020, SULT1B1, ODAM, JCHAIN, PRKG2-AS1,
HNRNPD, ENSG00000272677, RNU6-615P, ABRAXAS1, PTPN13, FAM13A, BMPR1B, STPG2, MIR3684, RNU7-151P, PAPSS1, SGMS2, CASP6, ANK2-AS1, RPSAP35, LOC124900774, SPRY1, AC078850.2, ENSG00000248456, AC131956.2, ELF2, ENSG00000290022, SH3D19, GLRB, PSME2P3,
LOC100288073, PALLD, LINC02275, LINC02174, NEIL3, CLDN22, LINC01093, LINC02114, RNU1-76P, OTULINL, ANKH, GUSBP1, AC113370.1, PURPL, GOLPH3, ENSG00000272086, AGXT2, ENSG00000250455, ENSG00000248461, LINC02104, LINC00604, PRKAA1, ENSG00000288911, C6, AC025171.5,
AC025171.4, TUBAP14, EMB, SNX18, RNU6-299P, ENSG00000236068, EEF1B2P2, RNU6-1232P, AC093523.1, ENSG00000213830, NSA2, GFM2, ENSG00000242198, RNU7-175P, TBCA, RPS23, ENSG00000205464, AC008885.2, CETN3, CETN3-AS1, LYSMD3, AC008883.1, RGMB, FAM174A, FAM174A-DT,
RN7SKP57, YTHDC2, SNX2, AC008669.1, CDC42SE2, SEPTIN8, GDF9, UQCRQ, SLC25A48, IL9, ENSG00000287067, AC106791.2, KIF20A, SPATA24, AC008667.3, AC008667.4, IK, MIR3655, PCDHA8, RELL2, HDAC3, RNF14, ADRB2, GRPEL2, ENSG00000285736,
ENSG00000253865, ENSG00000275871, MIR143, IL12B, SLU7, LSM1P2, ENSG00000229119, CPLX2, DDX41, RUFY1, LINC00847, HEIH, FOXQ1, SERPINB6, FARS2-AS2, SSR1, TMEM170B, MCUR1-AS1, JARID2-AS1, GMPR, KDM1B, ENSG00000289981, DCDC2, SLC17A1, LINC02980,
H2BC5, H2BC9, H2BC10, ENSG00000290789, H4C8, H3C9P, ENSG00000290009, H1-5, H4C13, H3C12, ZSCAN16, SCAND3, LINC00533, LINC01623, RN7SL471P, OR2N1P, ENSG00000289203, HLA-J, RNF39, TRIM31, TRIM15, HCG18, ENSG00000270604, HSPA1B, ENSG00000289829,
PHF1, SYNGAP1, ZNF76, DEF6, FANCE, SAYSD1, DAAM2-AS1, PRICKLE4, RPL7L1, PEX6, ENSG00000220614, AL136131.2, AL035701.1, ANKRD66, ENSG00000278736, CRISP3, LOC100505985, SREK1IP1P2, GSTA4, RN7SK, AL512347.1, NANOGP3, LINC00680, LOC101927293, ENSG00000283352,
AL646090.2, FAM135A-AS1, SLC25A6P6, LOC100132834, LOC100422453, EIF3EP1, CGAS, HMGB1P39, SENP6, LOC124900219, ENSG00000219702, MIR2113HG, ARMC2, ENSG00000217041, RPF2, FCF1P5, REV3L, TRAF3IP2-AS1, ENSG00000237234, NT5DC1, LOC124901385, ENSG00000244158, ENSG00000234117, CALHM5, ASF1A,
TBC1D32, SERINC1, ENSG00000279114, TRDN, NCOA7-AS1, RNF146, RPL17P23, SAMD3, VNN2, RPS12, LINC03002, AL135902.2, LOC124900217, HECA, ADAT2, EPM2A, AL023806.1, SASH1, AL590867.1, AL355297.3, AL078604.4, SLC22A3, SFT2D1, LOC100289495, RNASET2,
ENSG00000249141, DACT2, WDR27, C6orf120, ENSG00000285733, RPL12P23, BRAT1, GNA12, SNORA80D, EIF2AK1, ENSG00000244167, ENSG00000233264, PHF14, SCIN, AC011287.1, RPL6P21, AC073333.1, LOC100506236, SKAP2, HOXA3, LOC105375216, AC006027.1, AVL9, ELMO1-AS1, TRGC1,
VPS41, POU6F2-AS1, MPLKIP, SUGCT, HUS1, UPP1, FIGNL1, ENSG00000290114, VOPP1, ENSG00000152926, GTF2IP9, ENSG00000275400, GTF2I, CCL24, DTX2, FAM237B, CYP3A137P, MBLAC1, AC073842.2, RPL7P60, STAG3, GPC2, AC005071.1, GNB2, LINC01007,
NAPEPLD, PSMC2, LINC02577, ENSG00000292309, RBM28, RNU7-27P, RNY1P11, RPL27P11, SLC35B4, AGBL3, RNU6-1154P, SVOPL, ATP6V0A4, AC083880.1, TRBV6-6, ZNF398, REPIN1, RNF32-DT, LINC01022, MIR5707, AC129915.3, ENSG00000253887, AC079200.1, LOC100420053, GATA4,
ENSG00000255144, DEFB134, DLC1, PCM1, PSD3, AC021613.1, NPM2, SORBS3, R3HCC1, SDAD1P1, LOC101929470, AC137579.1, BRF2, BAG4, PLPP5, LINC03042, ENSG00000289853, RPL17P30, IKBKB-DT, POLB, AC103843.1, ASNSP1, RPL10AP2, RNA5SP531, ENSG00000279881,
ENSG00000233858, LOC105375826, RP1, AC104051.1, UBXN2B, CA8, AC091173.1, SGK3, ENSG00000288966, ENSG00000253712, ENSG00000253952, ZC2HC1A, ENSG00000286675, FABP12, ENSG00000240427, ENSG00000251521, MIR378D2HG, MIR378D2, NDUFAF6, CFAP418-AS1, MIR599, MIR875, RNU4-83P, NACA4P, OXR1,
EIF3H, CDK5P1, AC104316.2, ZHX1, MIR548AA1, MIR548D1, TMEM65, LINC00964, LOC105375743, CCAT2, LINC02055, AC107375.1, ENSG00000255050, ENSG00000181135, MAF1, CDC37L1, CDC37L1-DT, MAHAC, RN7SL849P, NFIB-AS1, PSIP1, ENSG00000274055, ACO1, MIR4667, OR2S2,
RNF38, ENSG00000180071, ENSG00000204860, MIR1299, ABHD17B, C9orf85, GDA, LINC01504, TLE4, TLE1, TLE1-DT, SLC28A3, SEMA4D, SNORA84, MIR3651, ENSG00000233820, ENSG00000234323, RNF183, ATP6V1G1, RAB14, GSN-AS1, KRT18P67, NEK6, RNU4-82P, ENSG00000232630,
PPP6C, ENSG00000235332, MAPKAP1, SH2D3C, EEIG1, BBLN, CIZ1, SPTAN1, LOC101929270, PTPA, AL353803.5, ENSG00000288924, RPL19P15, QRFP, NUP214, MED27, RXRA, AGPAT2, ENSG00000272679, ENSG00000273066, CCDC183-AS1, ENSG00000213212, PTGDS, ENSG00000284341, ENSG00000255585,
LINC00102, ARSL, STS, ENSG00000291314, TLR7, TMSB4X, ACE2, ACE2-DT, ZRSR2, AP1S2, TXLNG, ZFX, LINC01281, ENSG00000228232, ATP6AP2, USP9X, ENSG00000228780, MIR222, MIR221, ARAF, ENSG00000289890, ENSG00000283743, UXT, UXT-AS1, SSX5,
LOC100420083, VN1R110P, WAS, ERAS, TSPYL2, SMC1A, RIBC1, EFNB1, NEXMIF, COX7B, TSPAN6, ENSG00000237319, ENSG00000289870, PAK3, ENSG00000271400, LOC124900490, ENSG00000241743, SLC6A14, ZCCHC12, LINC01285, NKAPP1, RNU6-122P, Z82195.3, ENSG00000232787, RAP2C,
RTL8B, MMGT1, HTATSF1, LOC105373347, ENSG00000176289, AC244197.2, ENSG00000231937, ZNF185, ENSG00000232249, SLC10A3, SPRY3, LINC00278, TMSB4Y, ENSG00000290853, FAM87B, ENSG00000290784, AL645608.1, MRPL20, CDK11A, ENSG00000227775, AL590822.1, TTC34, ENSG00000232848, ENSG00000232912, RPL27P3,
MIR6728, ENSG00000290109, MIR34AHG, LNCTAM34A, CTNNBIP1, ENSG00000215785, EXOSC10, ENSG00000230337, ANGPTL7, AC254633.1, AL121992.2, FBXO42, SZRD1, CROCCP3, NBPF1, MST1L, PLA2G2A, ALPL, ENSG00000230068, C1QA, ENSG00000289692, MIR4684, ENSG00000289014, HNRNPR, ID3,
CNR2, H3P1, PNRC2, GRHL3, CEP85, ZNF683, DHDDS, ARID1A, LOC105376892, PPP1R8, ENSG00000286433, RPA2, MED18, RPL27P4, AC092265.1, AL137857.1, ENSG00000215900, ZCCHC17, EIF3I, HDAC1, ENSG00000233246, TMEM35B, ENSG00000284773, ZMYM1, AGO3,
LSM10, AL513220.1, FHL3, ENSG00000273637, ENSG00000213172, CITED4, CCDC30, MED8, SZT2, HYI, HYI-AS1, OOSP1P1, ERI3, RPS8, SNORD46, AL592166.1, SNORD55, ENSG00000229815, PPIAP36, AL604028.1, COX7BP4, ENSG00000225779, FOXD2, DMRTA2, AL049637.2,
RNF11, TTC39A, CC2D1B, AL513218.2, RNU2-30P, ENSG00000230953, LOC100652967, CPT2, CZIB, CZIB-DT, LRP8, LRRC42, FAM151A, OMA1, AL035411.3, JUN, ENSG00000290013, HOOK1, TM2D1, RAVER2, ENSG00000235804, ENSG00000231622, AL513493.1, MSH4, USP33,
ADGRL2, ZNHIT6, ENSG00000224466, PKN2, GBP5, ENSG00000223787, GCLM, SLC44A3, SLC44A3-AS1, LINC02607, SEC63P1, ENSG00000280040, AGL, EXTL2, AC104506.1, AC095032.2, ATXN7L2, CYB561D1, GNAI3, ENSG00000290117, LAMTOR5, SLC16A1, ENSG00000270780, AL591742.2, SYCP1,
AL049825.1, WDR3, GDAP2, AC244453.2, RNVU1-2A, AC239860.4, LIX1L-AS1, RBM8A, ENSG00000280778, ENSG00000289565, HJV, CCT8P1, NBPF9, ENSG00000226500, CTSS, ENSG00000229357, VPS72, AL589765.4, LCE6A, ENSG00000234262, PGLYRP4, S100A4, ILF2, RAB13, ENSG00000285641,
PSMD8P1, SHC1, CKS1B, EFNA4, EFNA4-EFNA3, MTX1LP, FDPS, RUSC1, RXFP4, SLC25A44, FCRL2, SPTA1, CADM3, SLAMF8, AL590560.2, TAGLN2, F11R, DEDD, PPOX, ENSG00000290115, RPS23P10, OLFML2B, ANKRD36BP1, LOC101928565, SELL,
DNM3, SUCO, ENSG00000181101, BRINP2, ENSG00000224968, SNORA63, ENSG00000234041, RPSAP16, ENSG00000228918, LINC00272, ENSG00000289732, IVNS1ABP, ENSG00000273004, PRG4, TPR, ODR4, RGS1, RGS2, SCARNA18B, CDC73, KCNT2, CFHR5, PTPRC, CAMSAP2, AC096677.2,
ENSG00000232296, ENSG00000224671, RASSF5, ENSG00000203709, TRAF5, LPGAT1, LPGAT1-AS1, AL606468.1, PACC1, GARIN4, ENSG00000282718, AL592402.1, RRP15, BPNT1, HDAC1P2, LINC01352, AL445423.1, DISP1, CAPN2, ENSG00000291068, EPHX1, TMEM63A, SDE2, ENSG00000289341, ENSG00000275406,
ENSG00000287627, COQ8A, IBA57-DT, OBSCN-AS1, RNF187, GALNT2, COG2, MIR1182, ENSG00000224436, AL161640.1, RNY4P16, GNG4, AL359921.2, HEATR1, MIR4428, FH, SDCCAG8, ZNF669, AL390728.6, ENSG00000227671, ZMYND11, LARP4B, ENSG00000289994, LINC00703, LOC124900291,
AKR1C8, AL355303.2, LINC02561, RN7SL445P, ENSG00000240180, MIR3155A, MIR3155B, ENSG00000289934, TAF3, USP6NL-AS1, DHTKD1, RN7SL198P, ENSG00000228330, RPP38, RPP38-DT, PPIAP30, NMT2, MIR1915, RN7SKP37, PRTFDC1, AL512598.1, RNU2-24P, ACBD5, ENSG00000278830, MRPS21P5,
MPP7, LOC124902403, RN7SL241P, LYZL2, ZEB1, PARD3, ENSG00000215184, ENSG00000213724, PCAT5, RNU6-795P, LINC02623, RNU7-193P, AL356157.3, OR13A1, GLUD1P2, MAPK8, ENSG00000231906, ERCC6, WASHC2A, WASHC2EP, AC069547.2, TFAM, RHOBTB1, LOC107984236, NRBF2,
ENSG00000228065, DNAJC12, HERC4, ENSG00000280166, ECD, FAM149B1, AC073389.1, ZSWIM8, VDAC2, GNAI2P2, RPL7AP8, RNU1-19P, ENSG00000281974, CH25H, LOC124902477, LIPA, IFIT5, AL157400.4, IDE, MYOF, NOC3L, ENSG00000235746, AL136181.1, LOC112268065, ENSG00000231398,
CHUK, ENSG00000227492, SCD, ENSG00000231188, HIF1AN, MIR3158-1, MIR3158-2, NFKB2, MIR146B, CYP17A1, CFAP43, AL139120.1, AL158212.5, ENSG00000288933, EIF3A, ENSG00000289126, GRK5, SEC23IP, WDR11, WDR11-DT, AC063960.1, TACC2, AC063960.2, C10orf88, BX469938.1,
CHST15, OAT, AL731577.2, ENSG00000289280, AL157888.1, RNU2-42P, INSYN2A, CLRN3, MKI67, LINC01163, C10orf143, JAKMIP3, LRRC27, SIRT3, ENSG00000255533, LRRC56, IRF7, CRACR2B, SNORA54, TRPC2, STIM1, STIM1-AS1, MIR4687, ENSG00000255232, OR52K2,
OR52B6, OR52U1P, OR52Q1P, ARFIP2, TIMM10B, ENSG00000283977, MRPL17, ENSG00000291143, ENSG00000271758, RPL27A, WEE1, RPL21P97, AC100763.1, LOC124902629, ENSG00000289919, INSC, AC009869.1, SOX6, RPS13, SERGEF, MRGPRX13P, DCDC1, ENSG00000278822, ENSG00000220204, AC087521.4,
CRY2, AC116021.1, ENSG00000254780, ENSG00000254879, OR4C11, ENSG00000254979, GLYATL1, AP001652.1, OR4D9, ENSG00000289268, SCGB2A1, AP003064.2, GANAB, INTS5, SLC3A2, AP001453.1, CCDC88B, LOC102723878, EHD1, SNX15, ENSG00000270775, ENSG00000277599, RELA, RELA-DT, ENSG00000214659,
TSGA10IP, MRPL11, ENSG00000256349, BBS1, CLCF1, ENSG00000256514, AP003419.3, TMEM134, AP000808.1, ENSG00000260877, LTO1, NADSYN1, KRTAP5-7, ALG1L9P, FOLR1-AS1, PDE2A-AS1, MRPL48, OR2AT1P, ENSG00000255136, NDUFC2, MIR6755, ENSG00000254843, TUBAP2, AP003718.1, ENSG00000279304,
CEP295, SNORA1, SNORA8, AP000786.1, KDM4D, ENSG00000270578, SESN3, BIRC2, ENSG00000288833, TMEM123, TMEM123-DT, WTAPP1, SMARCE1P1, ENSG00000270969, SLC35F2, ACAT1, NPAT, EXPH5, AP003027.1, DIXDC1, BCO2, NCAM1-AS2, ZW10, HTR3A, ZBTB16,
REXO2, AP001267.1, MFRP, ENSG00000289391, BLID, MSANTD2, MSANTD2-AS1, ROBO4, TMEM218, ENSG00000289631, RNU4-86P, SRPRA, RNU6ATAC12P, AP000911.1, ENSG00000256948, NINJ2-AS1, CACNA2D4, PARP11, ENSG00000256969, FERRY3, RAD51AP1, AKAP3, ENSG00000255639, MLF2, GNB3,
U47924.1, ACSM4, CLEC4C, ENSG00000256552, RPSAP51, M6PR, ENSG00000256720, CLEC2B, KLRD1, KLRC1, LINC02366, ENSG00000235930, PRB3, CDKN1B, RPL13AP20, AEBP2, GYS2, ITPR2, C12orf71, AC087257.1, ENSG00000255951, ENSG00000257599, IPO8, AC012673.1, DDX11,
DDX11-AS1, RPL7AP74, ENSG00000289310, AC090630.1, PPHLN1, SCAF11, SLC38A4, AC008083.2, ENSG00000257906, RPAP3, ENSG00000257433, ENSG00000258051, CCNT1, PRKAG1, SPATS2, AC008147.1, FAM186A, ENSG00000271018, ENSG00000271596, CSRNP2, RPL35AP29, ENSG00000258120, TNS2-AS1, AAAS, CALCOCO1,
ITGA5, NCKAP1L, ENSG00000290754, AC034102.7, NABP2, TIMELESS, SPRYD4, AC026120.3, NEMP1, AGAP2, CDK4, MARCHF9, AC080011.1, RPS3P6, PPM1H, AC079866.2, LOC105369187, AC107308.1, RAP1B, ENSG00000289173, AC020656.2, YEATS4, RN7SL734P, LNCOG, OSBPL8,
ENSG00000257526, AC079030.1, ENSG00000257875, ENSG00000252850, LOC105369885, LINC02458, ENSG00000257345, LOC105369908, PLXNC1, ENSG00000257666, AC078916.1, ARL1, AC063948.1, ENSG00000202249, ENSG00000258230, RNA5SP368, RPL9P24, ENSG00000257193, AC079174.1, TMEM263, ENSG00000289344, FICD, SELPLG, LINC01486, MVK,
MMAB, FAM222A, RN7SL387P, MIR6760, LOC124900323, PEBP1, SUDS3, LOC124903031, ENSG00000255714, ENSG00000256311, RPLP0, PXN-AS1, TRIAP1, GATC, AC069503.3, LINC02985, GTF2H3, EIF2B1, TCTN2, RNU6-927P, AC068787.5, AC025160.1, ENSG00000256630, GLT1D1, ENSG00000255703,
ZNF605, ZNF140, MICU2, ENSG00000234685, ENSG00000262619, RNF6, ENSG00000218198, GTF3A, RNU6-63P, ENSG00000179141, KATNAL1, ENSG00000236094, PDS5B, CCDC169, CCDC169-SOHLH2, GTF2F2, KCTD4, LRRC63, LPAR6, CAB39L, SPRYD7, ENSG00000275559, RPL5P31, ENSG00000217576, SUGT1-DT,
ENSG00000278630, DIAPH3, PCDH20, LINC00355, RPL12P34, AC001226.1, LOC124903185, SPRY2, LINC00379, ENSG00000282864, ENSG00000270632, RNU1-24P, BIVM, BIVM-ERCC5, ENSG00000290808, AL353704.1, ENSG00000229520, PCID2, GAS6, GAS6-DT, LINC00452, AL160396.2, OR4K3, OR11G1P, ENSG00000290703,
RNASE10, AL355922.4, LOC100129923, RAB2B, AL161747.2, SALL2, TRDJ1, TRDD3, TRAJ56, TRAJ32, TRAJ31, DAD1, OXA1L, OXA1L-DT, RBM23, ENSG00000237054, SLC7A8, NGDN, DHRS2, ENSG00000259334, DHRS4L2, DHRS4L1, EMC9, LOC124903413, FOXG1,
ENSG00000257126, LINC01551, ENSG00000257523, G2E3, MIR624, HECTD1, ZFAND2AP2, ENSG00000290393, EAPP, CFL2, RPL23AP70, FOXA1, KLHL28, TOGARAM1, SNORD127, AL162632.3, RN7SL1, ENSG00000261208, LINC02331, ENSG00000258469, AL158801.3, KTN1, KTN1-AS1, ENSG00000258658, ENSG00000258892,
ENSG00000186369, AL390816.2, PPP2R5E, ENSG00000261242, ENSG00000234911, RAB15, AL139022.2, LINC02324, ENSG00000214759, ACTN1-DT, TMEM183AP4, SNORD56B, AC004828.1, ACOT1, BBOF1, ENTPD5, AC005479.1, ENSG00000289918, TTLL5, ERG28, ADCK1, NRXN3-AS2, AL136040.2, ENSG00000242163, AL358292.1,
PTPN21, CALM1, ENSG00000258446, CCDC88C-DT, LINC02287, BTBD7, UNC79, PRIMA1, FAM181A, FAM181A-AS1, SERPINA5, SERPINA3, CLMN, LINC02292, SYNE3, SYNE3-AS1, PAPOLA, ENSG00000260806, DLK1, MIR379, RN7SL472P, RPL23AP11, ENSG00000288610, BAG5, COA8,
ENSG00000256500, KLC1, ADSS1, CLBA1, BRF1, TEX22, PDCD6IPP2, ENSG00000291258, ARHGAP11B-DT, ARHGAP11B, AC009268.3, EMC4, NOP10, LPCAT4, EIF2AK4, ENSG00000259389, BUB1B, ENSG00000259521, TYRO3, JMJD7-PLA2G4B, JMJD7, AC020659.2, PLA2G4B, TMEM87A, GANC,
TTBK2, UBR1, TMEM62, SPG11, AC051619.4, SHF, SLC28A2, ENSG00000259354, GABPB1, ENSG00000244879, LEO1, AC023906.2, ENSG00000230183, AC090518.1, ENSG00000260870, AC084781.1, AC084781.2, LOC100289091, ANXA2, TLN2-AS2, AC103740.2, ENSG00000243403, RNU6-549P, IGDCC3, SNORD18B,
ENSG00000280554, MAP2K5-DT, CORO2B, ENSG00000271232, ENSG00000259191, SALRNA3, NEO1, LOXL1, AC105020.6, ENSG00000260892, LINGO1-AS2, ENSG00000214646, ENSG00000289561, RNU6-667P, FDPSP9, ENSG00000279705, ABHD17C, AC023302.1, MIR549A, UBE2Q2P2, RPS17, ENSG00000284803, ENSG00000252690, ENSG00000260608, WDR73,
ENSG00000285667, ENSG00000286505, PDE8A, ENSG00000291212, RNU7-79P, AKAP13, AGBL1-AS1, HAPLN3, ENSG00000259677, SEMA4B, CRTC3, AC103739.2, BLM, CRTC3-AS1, FURIN, RPL26P5, AC015722.1, SYNM, TTC23, LRRC28, LOC124903567, NPRL3, MSLNL, AL031716.1, UBE2I-AS1,
UQCC4, PERCC1, MSRB1, AMDHD2, PDPK1, ENSG00000289222, OR1F2P, ZNF174, ZSCAN32, ZNF597, IFT38, NLRC3, CORO7-PAM16, CORO7, HMOX2, NMRAL1, AC023830.2, MGRN1, NUDT16L1, UBN1, ENSG00000260764, AC009121.4, ZC3H7A, AC010654.1, RSL1D1,
ENSG00000263307, GSPT1, ENSG00000241932, MIR193B, NOMO1, AC136443.3, MIR3179-1, RPL15P20, ABCC6, AC136624.1, NOMO3, AC009152.3, GPRC5B, GP2, ACSM5, ACSM2A, ACSM2B, ACSM1, ENSG00000283421, ENSG00000291073, CDR2, CDR2-DT, AC008915.1, KDM8, RNY1P10,
CLN3, ENSG00000261832, AC145285.6, NFATC2IP, SLC7A5P1, ENSG00000288632, QPRT, SPN, RPL7L1P16, ORAI3, ENSG00000261487, SETD1A, AC135048.3, STX4, ZNF646, VKORC1, ENSG00000255439, ENSG00000259874, ENSG00000291271, LINC01566, ORC6, DNAJA2, DNAJA2-DT, LOC100420642, ENSG00000261017,
CYLD-AS1, RNA5SP426, AC025810.1, LINC02128, ENSG00000288801, AC007496.2, ENSG00000280392, ENSG00000280454, RPL31P56, ENSG00000260549, ENSG00000291105, CCDC102A, RNU6-269P, AC018557.3, PHAF1, RIPOR1, AC027682.6, GFOD2, EDC4, LCAT, AC126773.3, CYB5B, MIR140, FCSK, ENSG00000279412,
RNU6-208P, HPR, RNU7-71P, ZFHX3, TMPOP2, AC009054.2, TMEM231, AC025287.2, CPHXL, LINC02131, ENSG00000260479, CDYL2, ARLNC1, AC009148.1, PPIAP51, AC099524.1, ENSG00000289733, MLYCD, AC040169.3, COX4I1, EMC8, AC135012.1, MTHFSD, FLJ30679, SLC7A5,
ACSF3, ZNF778, DPEP1, TCF25, TUBB3, AC092143.2, URAHP, ENSG00000262708, DBIL5P, WDR81, MIR22HG, AC099684.3, ENSG00000262810, ASPA, P2RX5, P2RX5-TAX1BP3, P2RX1, ATP2A3, ENSG00000261863, ENSG00000262495, NEURL4, ENSG00000224647, ZBTB4, ENSG00000181222, SNORA48,
MPDU1, MPDU1-AS1, CNTROB, TRAPPC1, LINC00324, CCDC42, AC005323.1, TMEM220, TMEM220-AS1, ENSG00000285220, AC005703.2, TVP23C, TVP23C-CDRT4, TRIM16, ADORA2B, NCOR1, SNORD49A, RNASEH1P2, AC055811.1, MED9, SMCR2, SHMT1, AC107982.2, EPN2, AKAP10,
RN7SL426P, ENSG00000263368, RSKR, AC005726.1, TLCD1, FAM222B, ENSG00000263709, ABHD15, EFCAB5, ENSG00000264943, ENSG00000265743, AC079915.1, RNA5SP437, ENSG00000263749, CCL7, LIG3, RAD51D, SLFN13, PEX12, YWHAEP7, SOCS7, PIP4K2B, CDK12, GSDMB, MED24,
KRT12, KRTAP4-5, NKIRAS2, DNAJC7, KCNH4, GHDC, AARSD1, TMEM106A, ENSG00000279602, SLC25A39, GPATCH8, DBF4B, AC005180.1, MAP3K14, RNA5SP443, ENSG00000263503, CDC27, ITGB3, ENSG00000259753, ENSG00000270781, PHB1, MRPL27, EME1, ENSG00000262759, TOB1,
TOB1-AS1, NME1-NME2, NME1, TOM1L1, TMEM100, ANKFN1, ENSG00000262408, COIL, AKAP1-DT, VEZF1, PRR11, SKA2, MIR4729, CLTC, AC091271.1, TUBD1, ENSG00000289293, DCAF7, ENSG00000288894, RNU6-288P, MAP3K3, STRADA, ICAM2, ENSG00000265982, ARHGAP27P1-BPTFP1-KPNA2P3,
MIR6080, LINC02563, CEP112, ENSG00000264630, CACNG4, ENSG00000289877, PITPNC1, LOC101928045, RN7SL622P, KPNA2, AC005332.7, LINC01028, SOX9-AS1, COG1, CDC42EP4, RPL38, OTOP2, ENSG00000239607, NT5C, ENSG00000279035, AC022211.3, AC087289.5, MRPL38, EVPL, AC015802.3,
RNU6-97P, AC111182.1, CCDC40, GAA, CARD14, CHMP6, ENSG00000185168, ACTG1, CCDC57, CSNK1D, ENSG00000287737, ENSG00000279066, CYBC1, AC132938.6, MIR8078, ENSG00000288533, GAPLINC, DLGAP1-AS5, EPB41L3, TOMM20P3, AP000864.1, ENSG00000265257, NDUFV2-AS1, TWSG1-DT, NAPG,
CHMP1B, IMPA2, ENSG00000266995, ENSG00000267533, CEP192, ENSG00000266969, ENSG00000267656, ENSG00000279275, AP005131.4, ENSG00000283294, AC091588.1, AC027449.1, ZNF521, SS18, ENSG00000243925, U3, ENSG00000266184, AC021549.1, TRAPPC8, ZSCAN30, ZNF271P, AC011815.1, ENSG00000267583, MOCOS, COSMOC,
AC110014.1, ENSG00000267337, PSTPIP2, RNU6-1131P, SMAD2, ENSG00000266984, ENSG00000277907, AC100778.2, SMUG1P1, DYNAP, LOC105372126, ENSG00000267486, AC064801.1, BCL2, AC110597.1, SOCS6, ENSG00000266304, AC091646.1, AC009704.3, TSHZ1, ENSG00000280205, ZNF236-DT, TXNL4A, PALM, MED16,
RNU6-9, ARID3A, WDR18, ABCA7, POLR2E, GPX4, DAZAP1, PLK5, AC027307.1, ATP8B3, AC092068.2, TEKTIP1, CACTIN-AS1, AC005954.1, MATK, SIRT6, ANKRD24, HDGFL2, AC011498.1, PLIN4, DPP9, MIR7-3HG, CD70, MIR6792, CLEC4GP1,
TGFBR3L, HNRNPM, ENSG00000279827, ZNF558, MBD3L1, AC008734.2, ENSG00000290719, ZNF266, ENSG00000287275, C3P1, CDC37, MIR1181, LDLR, SPC24, ACP5, ZNF627, ZNF439, RNA5SP467, RPS29P23, PGK1P2, RNASEH2A, FARSA, AC005546.1, ENSG00000213253, ADGRL1,
AKAP8, CYP4F36P, AC020917.2, EPS15L1, ENSG00000279748, MED26, ENSG00000141979, NWD1, DDA1, GTPBP3, HMGB3P29, AC010319.4, NIBAN3, PIK3R2, ENSG00000268173, RAB3A, AC005759.1, CIST1, UBA52, RN7SL155P, LPAR2, ZNF486, ENSG00000267383, ZNF430, ZNF738,
ZNF208, LINC01858, ENSG00000269107, ENSG00000283201, ZNF675, RNA5SP470, ENSG00000267014, POP4, AC008507.2, LINC01837, ENSG00000267779, ENSG00000267557, LGI4, AC002128.2, MIR5196, ENSG00000283479, DMKN, COX6B1, ZBTB32, AC002398.1, ARHGAP33, WDR62, ZNF461, ZNF585B, ZNF527,
ZNF570, ZNF569, WDR87, ENSG00000267748, PSMD8, AC022144.1, HNRNPL, AC011455.6, PAK4, SYCN, RPS16, AC011500.3, ENSG00000269519, ENSG00000269460, ENSG00000268088, MAP3K10, RAB4B, ENSG00000171570, CYP2B6, CYP2S1, CEACAM4, LOC112268252, RABAC1, PINLYP, IRGQ,
ZNF428, ENSG00000290609, CEACAM19, APOC1P1, AC011481.1, ERCC2, IGFL3, DACT3, DACT3-AS1, ARHGAP35, ZC3H4, SLC8A2, NAPA, EHD2, CYTH2, LOC105372430, SPHK2, RASIP1, FGF21, DKKL1, COX6CP7, PRR12, SIGLEC11, GARIN5A, EMC10,
SMIM47, AC010325.2, KLK3, ENSG00000268581, SIGLECL1, AC008750.5, ENSG00000269388, LINC01530, ZNF577, ZNF649-AS1, ZNF613, ENSG00000241434, ZNF331, MIR512-1, ENSG00000243494, ENSG00000268729, ENSG00000279063, SBK2, AC006116.5, ZNF543, ZNF256, ENSG00000288830, ZNF584, ENSG00000232098, ZNF446,
AC012313.7, TMEM18, ENSG00000230515, ODC1, SNORA80B, ENSG00000257135, TTC32, ENSG00000271991, RNA5SP86, RHOB, ENSG00000290108, AC023137.1, ENSG00000228999, PGAM1P6, WDCP, FAM228B, TP53I3, LOC124900541, ENSG00000233747, NCOA1, ENSG00000289567, OST4, ZNF513, BABAM2, WDR43,
ENSG00000270422, AL121652.1, SULT6B1, LINC03063, CYP1B1, RNU6-198P, RNU6-1048P, LRPPRC, ENSG00000288707, LINC02583, LOC124906002, ENSG00000284608, PIGF, EPCAM, ENSG00000234690, MSH2-OT1, RBISP5, FOXN2, MIR3682, ACYP2, ENSG00000289065, AC092839.2, PRORSD1P, ENSG00000285673, BCL11A,
ENSG00000271707, RPL21P33, XPO1, ENSG00000289247, CCT4, OTX1, ENSG00000289943, SERTAD2, ENSG00000288986, LINC02245, MEIS1-AS2, PPP3R1, AC017083.1, ENSG00000204872, SLC4A5, WDR54, ENSG00000159239, C2orf81, RTKN, LINC01964, VAMP8, RN7SL126P, USP39, GNLY, MRPL35,
CHMP3, CHMP3-AS1, MIR4771-1, RNU2-63P, LOC105374852, ENSG00000288734, IGKV1-27, ZNF514, ZNF2, ENSG00000289685, ENSG00000291176, NCAPH, KANSL3, ANKRD39, ANKRD36B, AC079447.1, C2orf15, EIF5B, ENSG00000270699, HMGN2P22, NPAS2, ENSG00000289077, TBC1D8, TBC1D8-AS1, AC007278.1,
ENSG00000256637, MRPS9, NCK2, SULT1C4, RPL10P5, ENSG00000228551, DBF4P2, TTL, ENSG00000289035, ENSG00000226856, AC023347.1, ENSG00000290113, CYP27C1, MAP3K2-DT, AMMECR1L, UGGT1, ENSG00000289982, SMPD4BP, MZT2A, CCDC74A, LINC03124, ENSG00000274353, RAB3GAP1, MCM6, AC079793.1,
ENSG00000232606, ENSG00000287115, AC023128.1, AC092484.1, RNU6-715P, ENSG00000229143, LOC107985953, AC096589.1, WDSUB1, MIR4785, GCA, AC019197.1, AC009495.1, SCN1A, SCN9A, LOC124900531, SP5, LINC01124, GAD1, CYBRD1, RAPGEF4, SP3, CIRSR, SCRN3, AC010894.3,
ATF2, MIR933, AC096649.1, AC009336.1, ENSG00000237655, IFT70A, PDE11A, ZNF385B, TFPI, OSGEPL1, OSGEPL1-AS1, AKAP19, GLS, NABP1, ENSG00000288900, CAVIN2, HSPD1, ENSG00000244301, CDK15, SUMO1, SNORD11, PTH2R, AC073321.1, CXCR2, GPBAR1,
CATIP, TUBA4B, ENSG00000290000, ENSG00000234446, SGPP2, ENSG00000228670, MOGAT1, SLC19A3, ENSG00000283451, ENSG00000237758, ARMC9, EIF4E2, TIGD1, MIR5001, RN7SL32P, SAG, DGKD, UGT1A11P, SH3BP4, COPS8-DT, ENSG00000288857, LINC02610, AC012485.1, LOC105373973, SIRPB3P,
IDH3B, ENSG00000228293, AVP, UBOX5-AS1, CDC25B, RNF24, RPS4XP2, SLC23A2, MCM8-AS1, ENSG00000276385, AL023913.1, SLX4IP, AL109837.2, FLRT3, AL049794.2, SNORD17, AL049646.3, POLR3F, LOC105372564, ENSG00000230400, LOC124904963, RNA5SP478, CSTL1, CST5, ENSG00000236168,
RNU6-1257P, ID1, ENSG00000289875, BCL2L1, KIF3B, ENSG00000287850, NOL4L, MAPRE1, ENSG00000236388, ENSG00000230155, SPAG4, NDRG3, MTCL2, SAMHD1, CHD6, Z98752.1, AL035447.1, R3HDML, PI3, SEMG1, SYS1-DBNDD2, WFDC2, WFDC10B, MIR3617, UBE2C,
ZSWIM1, PCIF1, AL162458.1, RNU6-497P, UBE2V1, LINC01716, ENSG00000291067, ATP5F1E, ENSG00000289837, AL160410.1, ENSG00000228340, AL357033.3, ENSG00000223669, DIDO1, GID8, COL20A1, ENSG00000279610, PRPF6, ENSG00000224860, ABCC13, SAMSN1, USP25, MIR99AHG, AF212831.1, ENSG00000223488,
HEMK2, CCT8, MAP3K7CL, MIS18A, SON, LINC01436, AP000692.2, LOC105369308, TTC3, PIGP, AP001432.1, ENSG00000289927, LINC00114, TFF3, WDR4, NDUFV3, ENSG00000237864, CSTB, RRP1, RNU6-859P, CFAP410, AP001062.2, ENSG00000236382, ADARB1, COL18A1-AS2,
COL18A1, ENSG00000288885, MCM3AP, YBEY, AC006946.2, RN7SL843P, AC007666.2, AC016026.2, FAM247B, UFD1, CDC45, AC006547.2, RNU6-225P, UBE2L3, ENSG00000289564, ENSG00000233720, IGLV2-8, ENSG00000226420, CHCHD10, RN7SL268P, ENSG00000215464, SNRPD3, GUCD1, SRRD, Z95115.2
